Organism: Homo sapiens
Source: Enrichr library ARCHS4 TFs Coexp
Set type: genes whose expression correlates most with the named gene across public RNA-seq samples
Resource: http://amp.pharm.mssm.edu/archs4

Genes (299):
ABCA2, ABR, ACAP3, ACIN1, ADD1, ADGRL1, AGAP2, AGAP3, AKNA, AKT1, AKT2, ANAPC2, ANKRD52, AP2A2, APBB1, ARAP1, ARHGAP45, ARHGEF1, ARHGEF11, ARHGEF2, ARID1A, ASXL1, ATN1, ATP1A3, ATP6V0C,
ATP8B2, ATXN1L, ATXN2L, ATXN7L3, BAZ2A, BRD2, BSN, BTBD2, CABIN1, CACNA1I, CALCOCO1, CALM3, CAMKK2, CAMTA2, CBX7, CCDC88C, CDKN1B, CFLAR, CHD3, CIC, CICP14, CLSTN1, CLSTN3, CPSF7, CREBBP,
CRTC1, CRTC3, CTDSP2, CUL9, CYTH1, DDX17, DENND11, DENND4B, DENND5A, DGKZ, DLG4, DNAH1, DNAJB2, DNAJC5, DNM1, DNM2, DUSP8, DYNLL2, EHBP1L1, ENGASE, EP300, ETS1, EVL, FAIM2, FAM168A,
FAM168B, FAM193B, FAM219A, FAM53B, FBRS, FBRSL1, FBXO41, FLYWCH1, FMNL1, FOXK1, FZR1, GAB2, GABBR1, GAK, GAS7, GDI1, GIGYF1, GIT1, GNAO1, GNB1, GRK2, GRK6, GSK3A, GTPBP1, HCFC1,
HDAC4, HECTD4, HERC1, HERC2, HIPK2, HIVEP2, HNRNPUL1, HNRNPUL2, HTT, HUWE1, IDS, INPP4A, IQSEC1, ITPKB, JADE2, JMJD7-PLA2G4B, KAT6A, KCNAB2, KCNC3, KDM2A, KDM4B, KDM5C, KDM6B, KIAA0513, KIF1A,
KIFC2, KLC2, KLF13, KMT2A, KMT2B, LDB1, LDLRAP1, LENG8, LMTK1, LMTK3, LRCH4, MACF1, MADD, MAML1, MAN2A2, MAN2C1, MAP3K3, MAP7D1, MAPK8IP2, MAPK8IP3, MARF1, MARK2, MBD6, MCF2L, MCM3AP,
MED12, MEF2D, MGRN1, MICAL3, MINK1, MLLT6, MPRIP, MTCL2, MTURN, MXD4, MYCBP2, MYO9B, NACC2, NBEAL2, NCDN, NCOR2, NEURL4, NISCH, NLRC5, NLRP1, NPIPA1, NR2C2, NUMA1, OGFR, OGT,
PACS1, PACS2, PBX2, PCNX3, PHF12, PHF2, PI4KA, PIK3R1, PILRB, PIP4K2B, PIP5K1C, PITPNM1, PITPNM2, PKD1, PKD1P1, PLCB2, PLCG1, PLEKHM2, POM121, PPP1R12C, PPP1R9B, PPP3R1, PPP6R1, PREX1, PRKACA,
PRPF8, PRR12, PRRC2A, PRRC2B, PTK2B, PTPN23, PTPRJ, RAB11FIP3, RAB5B, RAI1, RALGDS, RAPGEF1, RASA3, RBM33, RERE, REXO1, RNF44, RNPEPL1, RP11-1212A22.1, RP11-958N24.1, SAMD4B, SBF1, SBNO2, SCAF1, SEC16A,
SEMA4D, SEPTIN9, SETD1A, SETD1B, SF1, SFSWAP, SGSM2, SH2B1, SIK3, SIN3B, SIRPA, SKI, SLC35E2B, SMCR8, SNPH, SNRNP200, SNRNP70, SPEN, SPOCK2, SPTAN1, SPTBN4, SRCAP, SRCIN1, SRRM2, SSH2,
STK40, SUGP2, SUN2, SYMPK, SYNE1, SYNGAP1, TAOK2, TATDN2, TBC1D9B, THRA, TLE5, TMEM259, TMEM63A, TMEM94, TNK2, TNPO2, TNRC18, TOM1L2, TPCN1, TPPP, TRAPPC10, TRRAP, TSC2, TSC22D4, TUBGCP6,
UBR4, ULK1, UPF1, USF2, VAMP2, VPS13D, WASH5P, WBP2, WDR26, WDTC1, WIPF1, WNK1, YPEL3, ZBTB4, ZC3H7B, ZER1, ZFYVE28, ZMIZ2, ZNF276, ZNF316, ZNF592, ZNF865, ZSWIM8, ZZEF1

Gene list: MECP2 human tf ARCHS4 coexpression
